# LUSPATERCEPT-AAMT

Organism: Homo sapiens
Source: DGIdb

Targets (4):
- HBB (hemoglobin subunit beta): PharmGKB
- TGFB1 (transforming growth factor beta 1): inhibitor; ChEMBL
- TGFB2 (transforming growth factor beta 2): inhibitor; ChEMBL
- TGFB3 (transforming growth factor beta 3): inhibitor; ChEMBL
